Organism: Xenopus laevis
Source: Gene Ontology annotations
Aspect: biological process
Evidence codes: IEA electronic annotation; IMP mutant phenotype; ISS sequence or structural similarity

Genes annotated directly (4):
- intu.S (inturned planar cell polarity protein S homeolog): acts upstream of or within, IMP PMID:16493421
- ift122.L (intraflagellar transport 122 L homeolog): acts upstream of or within, IEA
- dzip1.L (DAZ interacting zinc finger protein 1 L homeolog): acts upstream of or within, IMP PMID:21878643
- fbxl17.L (F-box and leucine-rich repeat protein 17 L homeolog): acts upstream of or within, ISS

Further genes annotated to more specific terms (14):
txndc15.L, shh.L, smurf1.L, cibar1.L, fgf9.S, ptch2.S, ptch2.L, ulk3.L, sufu.L, cibar1.S, smurf2.S, sufu.S, cdon.L, armc9.L

GO term: regulation of smoothened signaling pathway
Any process that modulates the frequency, rate or extent of smoothened signaling.
Identifier: GO:0008589
Synonyms: regulation of hedgehog signaling pathway; regulation of hh signaling pathway; regulation of smoothened signalling pathway
Parent terms: is a regulation of signal transduction
Regulates: regulates smoothened signaling pathway
Child terms with annotated genes: negative regulation of smoothened signaling pathway (4); positive regulation of smoothened signaling pathway (10)
